endocardial cushion morphogenesis
Macaca mulatta, Gene Ontology annotations

The process in which the anatomical structure of the endocardial cushion is generated and organized. The endocardial cushion is a specialized region of mesenchymal cells that will give rise to the heart septa and valves.

Identifier: GO:0003203
Parent terms: is a mesenchyme morphogenesis; part of heart morphogenesis; part of endocardial cushion development
Child terms with annotated genes: endocardial cushion formation (13); endocardial cushion fusion (4); inferior endocardial cushion morphogenesis (1)
Aspect: biological process
Evidence codes: IEA electronic annotation; ISS sequence or structural similarity

Genes annotated directly (1):
- SOX9 (SRY-box transcription factor 9): involved in, ISS

Genes annotated directly: involved in, IEA (11):
- ACVRL1 (activin A receptor like type 1)
- ISL1 (ISL LIM homeobox 1)
- TGFB2 (transforming growth factor beta 2)
- TBX2 (T-box transcription factor 2)
- HEYL (hes related family bHLH transcription factor with YRPW motif like)
- ADAMTS5 (ADAM metallopeptidase with thrombospondin type 1 motif 5)
- TBX20 (T-box transcription factor 20)
- SMAD2 (SMAD family member 2)
- BMPR1A (bone morphogenetic protein receptor type 1A)
- ENG (endoglin)
- NOTCH1 (notch receptor 1)

Further genes annotated to more specific terms (11):
ACVR1, APLNR, BMP2, BMP7, DCHS1, GATA5, NOG, RBPJ, SNAI1, TBX3, TGFBR2
